Organism: Mus musculus
Source: Mouse Genome Informatics, Mammalian Phenotype annotations of single-gene genotypes

Genes whose perturbation gives this phenotype (6):
- Mapt (microtubule-associated protein tau): Mapt<tm1(MAPT)Vln>/Mapt<tm1(MAPT)Vln> PMID:17341679
- Cacnb3 (calcium channel, voltage-dependent, beta 3 subunit): Cacnb3<tm1Hssh>/Cacnb3<tm1Hssh> PMID:18339621
- Nqo2 (N-ribosyldihydronicotinamide quinone reductase 2): Nqo2<tm1Bout>/Nqo2<tm1Bout> PMID:20861374
- Rgs14 (regulator of G-protein signaling 14): Rgs14<tm1Lex>/Rgs14<tm1Lex> PMID:20837545
- Ncor1 (nuclear receptor co-repressor 1): Ncor1<tm1Laz>/Ncor1<tm1Laz> PMID:21228185
- Nos3 (nitric oxide synthase 3, endothelial cell): Nos3<tm1Gdk>/Nos3<tm1Gdk> PMID:10964974

Phenotype: enhanced long-term object recognition memory
enhancement of the long-term memory for objects that is consolidated over hours and days after training
Identifier: MP:0014368
Synonyms: increased long-term recognition memory
Parent terms: is a abnormal long-term object recognition memory
